Organism: Homo sapiens
Source: Human Reference Atlas ASCT+B tables
Organ: trachea

Gene markers (8):
FXYD3 SPDEF ELF3 MUC5B AGR2 CDH1 EPCAM TSPAN1

Protein markers (3):
MUC5B SPDEF CDH1

Cell type: mucus secreting cell of trachea gland, trachea
Located in: submucosal gland acinus
